# gonadotropinreleasing

Organism: Homo sapiens
Source: Harmonizome dataset GeneRIF Biological Term Annotations
Set type: biological term
Association: gene-biological term associations from literature-supported statements describing functions of genes
Measurement: association by literature curation

Genes (22):
CANX, CDH3, CTNND1, CXCL2, CXCL3, CXCL6, CXCL8, ESR1, ESR2, FSHB, GNA11, GNRH1, GNRHR, IGF1, IGF1R, JAK2, KISS1, KISS1R, POU2F1, PPP2R5D, SET, STS
